Organism: Drosophila melanogaster
Source: FlyBase gene groups

Members (1):
- slo (slowpoke)

Gene group: Calcium and voltage-activated large conductance potassium channels (BKCA)
Identifier: FBgg0002021
Parent terms: subgroup of Calcium-activated potassium channels (CAKC); subgroup of Voltage-gated potassium channel subunits (KV)
